# endosalpingiosis

Organism: Drosophila melanogaster
Source: Alliance of Genome Resources disease annotations
Evidence codes: IEA electronic annotation

A female reproductive system disease characterized by the growth of fallopian tube-like epithelium outside the fallopian tube.

Associated genes (1):
- Smox (Smad on X): implicated via orthology, IEA based on SMAD2 (Hsa)

Identifier: DOID:11427
Parent terms: is a endometriosis
